Organism: Homo sapiens
Source: Human Reference Atlas ASCT+B tables
Organ: allen brain
References: Siletti, Kimberly et al. 2022. "Transcriptomic diversity of cell types across the adult human brain." bioRxiv. https://doi.org/10.1101/2022.10.12.511898; https://doi.org/10.1101/2022.10.12.511898

Gene markers (3):
- DPP4 (dipeptidyl peptidase 4)
- FHIP1A (FHF complex subunit HOOK interacting protein 1A)
- RP11-467L24.1

Cell type: DLCT6b_99, allen brain
Located in: gray matter of forebrain
